Transcription factor: ZNF180 (zinc finger protein 180)
Species: Homo sapiens
Database: ChEA3 tissue library, pancreas
Content: genes co-expressed with the factor in samples of this tissue

Co-expressed genes (300):
ZNF45, ZNF613, CRNKL1, SPAST, RBM18, OBI1, PARG, GTF2E1, STARD7, ZNF184, ZFX, DDX20, ZFP1, MAP2K4, TMEM167A, DCUN1D1, ABRAXAS2, GABPA, SAR1A, SET, SMARCAD1, RAP2A, SIKE1, RBM12, UBA3,
ARMC8, CAAP1, POLR2M, ZNF845, PLRG1, SHQ1, RAP1GDS1, NRAS, ANKRD13C, ASB7, CDC42, KAT14, NOL11, COP1, RPS6KC1, SNX2, DNAJA2, MIOS, ZNF627, XRCC5, SP3, NUP133, MRPL35, MBLAC2, ZNF143,
TMTC3, ZNF17, TRUB1, TRIM37, POLR1F, NSUN3, ZNF510, PLAA, STAG1, SMU1, FAM169A, DYNC1LI1, MAK16, GTF2A1, C3orf38, TMLHE, EXOC2, RARS1, PDCL, ZFP62, ATG5, EIF4E2, XPO4, BBS7, G3BP1,
MAP3K7, POLR2B, ZNF879, SCAF8, MARCHF7, THAP9, SMARCA5, ZNF14, TRAPPC8, RNF2, SPOPL, AAGAB, BBS10, RNGTT, ZBTB6, MINDY3, ZNF649, CREB1, NUP50, SCYL2, MFAP3, BTBD10, CARNMT1, AL022067.1, DDX1,
KBTBD8, ZNF227, ZMAT2, RP2, RBM45, VPS4B, SRP9, GIN1, SRBD1, SRSF3, PI4K2B, RPRD1A, TTC1, MTM1, RAPGEF6, TXNDC16, CRKL, ZNF260, NUP54, TOP2B, CPSF3, AGGF1, MEX3C, GDI2, PUS7,
ILF2, CSTF2T, HSPE1-MOB4, RC3H2, ELP3, BZW1P2, ATPSCKMT, UTP15, ZNF468, SAMTOR, XRN2, ZNF416, ZNF670, PSMD10, QRSL1, DHX9, ZNF41, ORC3, AMD1, ZNF81, CNOT7, HSPA14, TRIM23, HNRNPLL, ENOX2,
ZNF146, ATP5PB, TIGD2, CDC23, MB21D2, EXOC5, SETD3, FIG4, OSBPL8, POT1, VTA1, CCDC43, ZZZ3, NEDD1, AASDHPPT, ELMOD2, UBE2W, DCUN1D4, FAM114A2, THAP12, MIS12, LDAH, METTL4, AP000275.65, GPN1,
URI1, ZNF256, SNX30, ZNF625-ZNF20, ARMCX5, FASTKD5, COPB1, SOCS4, CEP120, TSN, ZNF322, BLOC1S5, ZFR, MAPK1, COPS3, PIGN, CDV3, ZNF235, TAF13, SHLD3, RMI1, YTHDF3, ZNF134, ASNSD1, PANK3,
CAND1, RECQL, CSNK1G3, MFAP1, ZNF304, PPP1R8, RPS23, NANP, RPL7, CAPZA1, BZW1, ETAA1, ZSCAN12, ZNF79, ZMPSTE24, MTREX, DPH3, PRMT9, ATF2, RNF14, NAA35, DHX15, CCDC117, ZMYM4, ZCCHC4,
HSPA4, IFT70B, KLHL12, FSBP, RPL5, PSMD14, HAUS6, DCAF6, AGL, ASF1A, FPGT, ACTR8, G3BP2, SRP54, TFAM, FASTKD3, AGPS, PPIL1, WTAP, TMEM170B, UBTD2, SMG8, LMBR1, NFYB, ARL5A,
NSFP1, GFM1, SMIM15, OXNAD1, VDAC3, LIN7C, NFXL1, HELQ, PPWD1, DENR, XRCC6, SIRAL1, METAP2, PPP2CA, NUP35, GTF2H1, RP11-717K11.2, PPP4R2, POC5, EXOSC9, CCT2, BBS12, S100Z, COPB2, ZSCAN32,
ATP5F1A, TXNDC9, PIK3CA, CUL1, FASTKD2, TRMT61B, TTC27, VPS33A, TASOR, RP11-27I1.4, ZNF420, FUBP1, ZNF614, PGBD1, CHUK, TMX2P1, NAT1, TMEM183A, CDC73, FH, UBA6, SOCS6, SUB1, APPL1, ZNF443
